# negative regulation of transforming growth factor beta2 production (GO:0032912)

Organism: Homo sapiens
Source: miEAA, GO Annotations indirect mature

microRNAs (209):
hsa-let-7b-5p, hsa-miR-1-3p, hsa-miR-106a-3p, hsa-miR-106a-5p, hsa-miR-106b-5p, hsa-miR-1183, hsa-miR-1200, hsa-miR-1229-3p, hsa-miR-124-3p, hsa-miR-1249-5p, hsa-miR-1253, hsa-miR-128-3p, hsa-miR-1295b-5p, hsa-miR-1304-3p, hsa-miR-1307-3p, hsa-miR-132-3p, hsa-miR-1321, hsa-miR-135a-5p, hsa-miR-135b-5p, hsa-miR-140-5p, hsa-miR-141-3p, hsa-miR-1468-3p, hsa-miR-149-3p, hsa-miR-154-5p, hsa-miR-17-5p,
hsa-miR-181a-5p, hsa-miR-181b-5p, hsa-miR-181c-5p, hsa-miR-1825, hsa-miR-183-5p, hsa-miR-185-5p, hsa-miR-1912-3p, hsa-miR-1915-3p, hsa-miR-196a-5p, hsa-miR-196b-5p, hsa-miR-199a-5p, hsa-miR-199b-5p, hsa-miR-200a-3p, hsa-miR-200b-3p, hsa-miR-200c-3p, hsa-miR-203a-3p, hsa-miR-2054, hsa-miR-20a-5p, hsa-miR-20b-5p, hsa-miR-2115-3p, hsa-miR-24-3p, hsa-miR-25-3p, hsa-miR-302a-3p, hsa-miR-302b-3p, hsa-miR-302b-5p,
hsa-miR-302c-3p, hsa-miR-302d-3p, hsa-miR-302d-5p, hsa-miR-302e, hsa-miR-3074-5p, hsa-miR-3150b-3p, hsa-miR-3173-3p, hsa-miR-3175, hsa-miR-3180-5p, hsa-miR-3185, hsa-miR-3189-5p, hsa-miR-32-5p, hsa-miR-331-5p, hsa-miR-335-5p, hsa-miR-338-3p, hsa-miR-3609, hsa-miR-3620-3p, hsa-miR-363-3p, hsa-miR-367-3p, hsa-miR-372-3p, hsa-miR-373-3p, hsa-miR-375-3p, hsa-miR-378a-5p, hsa-miR-383-3p, hsa-miR-383-5p,
hsa-miR-3927-3p, hsa-miR-425-3p, hsa-miR-4273, hsa-miR-4284, hsa-miR-429, hsa-miR-4293, hsa-miR-4306, hsa-miR-4323, hsa-miR-4324, hsa-miR-4325, hsa-miR-4434, hsa-miR-4510, hsa-miR-4516, hsa-miR-4520-2-3p, hsa-miR-4520-3p, hsa-miR-4529-3p, hsa-miR-4530, hsa-miR-4531, hsa-miR-4638-5p, hsa-miR-4644, hsa-miR-4684-3p, hsa-miR-4698, hsa-miR-4699-5p, hsa-miR-4716-3p, hsa-miR-4720-3p,
hsa-miR-4723-5p, hsa-miR-4726-3p, hsa-miR-4728-5p, hsa-miR-4739, hsa-miR-4756-5p, hsa-miR-4772-3p, hsa-miR-4772-5p, hsa-miR-4784, hsa-miR-4794, hsa-miR-4796-3p, hsa-miR-4800-3p, hsa-miR-4802-3p, hsa-miR-5001-3p, hsa-miR-519a-3p, hsa-miR-519b-3p, hsa-miR-519c-3p, hsa-miR-519d-3p, hsa-miR-520a-3p, hsa-miR-520b-3p, hsa-miR-520c-3p, hsa-miR-520d-3p, hsa-miR-520e-3p, hsa-miR-526b-3p, hsa-miR-526b-5p, hsa-miR-544b,
hsa-miR-548ah-5p, hsa-miR-548aj-5p, hsa-miR-548ao-5p, hsa-miR-548aw, hsa-miR-548ax, hsa-miR-548f-5p, hsa-miR-548g-5p, hsa-miR-548x-5p, hsa-miR-5589-3p, hsa-miR-564, hsa-miR-568, hsa-miR-5693, hsa-miR-5698, hsa-miR-5701, hsa-miR-5703, hsa-miR-603, hsa-miR-6076, hsa-miR-6077, hsa-miR-6127, hsa-miR-6129, hsa-miR-6130, hsa-miR-6133, hsa-miR-6509-5p, hsa-miR-6511a-3p, hsa-miR-6511b-3p,
hsa-miR-6512-3p, hsa-miR-664a-5p, hsa-miR-6720-5p, hsa-miR-6731-5p, hsa-miR-6739-3p, hsa-miR-6741-3p, hsa-miR-6746-5p, hsa-miR-6757-3p, hsa-miR-6758-5p, hsa-miR-6760-5p, hsa-miR-6761-5p, hsa-miR-6764-5p, hsa-miR-6770-5p, hsa-miR-6771-5p, hsa-miR-6778-3p, hsa-miR-6784-3p, hsa-miR-6785-5p, hsa-miR-6791-3p, hsa-miR-6794-5p, hsa-miR-6797-3p, hsa-miR-6797-5p, hsa-miR-6829-3p, hsa-miR-6831-5p, hsa-miR-6836-3p, hsa-miR-6840-3p,
hsa-miR-6849-3p, hsa-miR-6856-5p, hsa-miR-6862-3p, hsa-miR-6865-3p, hsa-miR-6870-5p, hsa-miR-6873-5p, hsa-miR-6883-5p, hsa-miR-6890-3p, hsa-miR-6891-5p, hsa-miR-7-5p, hsa-miR-7111-5p, hsa-miR-7152-5p, hsa-miR-7156-5p, hsa-miR-744-3p, hsa-miR-765, hsa-miR-7703, hsa-miR-7850-5p, hsa-miR-7977, hsa-miR-8063, hsa-miR-8085, hsa-miR-8485, hsa-miR-889-5p, hsa-miR-891a-3p, hsa-miR-891a-5p, hsa-miR-891b,
hsa-miR-892b, hsa-miR-9-5p, hsa-miR-92a-3p, hsa-miR-92b-3p, hsa-miR-93-5p, hsa-miR-942-3p, hsa-miR-943, hsa-miR-944, hsa-miR-98-5p
